# cellular response to diacyl bacterial lipopeptide (GO:0071726)

Organism: Homo sapiens
Source: miEAA, GO Annotations indirect mature

microRNAs (49):
- hsa-miR-6131
- hsa-miR-154-5p
- hsa-miR-335-5p
- hsa-miR-19a-3p
- hsa-miR-3663-5p
- hsa-miR-23a-5p
- hsa-miR-8064
- hsa-miR-3185
- hsa-miR-4755-3p
- hsa-miR-105-5p
- hsa-miR-640
- hsa-miR-155-5p
- hsa-miR-6843-3p
- hsa-miR-95-5p
- hsa-miR-19b-3p
- hsa-miR-501-5p
- hsa-miR-6848-3p
- hsa-miR-378a-5p
- hsa-miR-106b-5p
- hsa-miR-3187-3p
- hsa-miR-6513-3p
- hsa-miR-4529-5p
- hsa-miR-26b-5p
- hsa-miR-8485
- hsa-miR-6807-5p
- hsa-miR-6821-3p
- hsa-miR-6516-3p
- hsa-miR-146a-5p
- hsa-miR-7153-3p
- hsa-miR-4495
- hsa-miR-6872-3p
- hsa-miR-3116
- hsa-miR-661
- hsa-miR-8079
- hsa-miR-7151-3p
- hsa-miR-143-3p
- hsa-miR-1245a
- hsa-miR-2681-5p
- hsa-miR-23c
- hsa-miR-448
- hsa-miR-23b-3p
- hsa-miR-101-5p
- hsa-miR-455-5p
- hsa-miR-3190-5p
- hsa-miR-23a-3p
- hsa-miR-3611
- hsa-miR-6790-3p
- hsa-miR-4438
- hsa-miR-130a-5p
